GO term: regulation of melanin biosynthetic process
Species: Rattus norvegicus
Database: Gene Ontology annotations
Description: Any process that alters the frequency, rate or extent of the chemical reactions and pathways resulting in the formation of melanin.
Identifier: GO:0048021
Synonyms: regulation of melanin anabolism; regulation of melanin biosynthesis; regulation of melanin formation; regulation of melanin synthesis
Parent terms: is a regulation of secondary metabolite biosynthetic process
Regulates: regulates melanin biosynthetic process
Child terms with annotated genes: negative regulation of melanin biosynthetic process (6); positive regulation of melanin biosynthetic process (12)
Aspect: biological process
Evidence codes: IBA biological aspect of ancestor; IEA electronic annotation; ISO sequence orthology

Genes annotated directly (3):
- Ctns (cystinosin, lysosomal cystine transporter): involved in, ISO
- Mfsd12 (major facilitator superfamily domain containing 12): involved in, IBA; IEA; ISO
- Slc7a11 (solute carrier family 7 member 11): acts upstream of or within, ISO

Further genes annotated to more specific terms (15):
Appl1, Asip, Atp7a, Cdh3, Gipc1, Mc1r, Opn3, Pmel, Pomc, Rab38, Rapgef2, Slc24a5, Tyrp1, Wnt5a, Zeb2
